ESCRT III complex
Arabidopsis thaliana, Gene Ontology annotations

A complex with membrane scission activity that plays a major role in many processes where membranes are remodelled - including endosomal transport (vesicle budding), nuclear envelope organisation (membrane closure, mitotic bridge cleavage), and cytokinesis (abscission).

Identifier: GO:0000815
Parent terms: is a ESCRT complex; is a membrane protein complex; part of endosome membrane
Aspect: cellular component
Evidence codes: IBA biological aspect of ancestor; ISS sequence or structural similarity

Genes annotated directly (9):
- VPS2.1 (SNF7 family protein): part of, IBA; ISS PMID:17090720
- VPS20.1 (SNF7 family protein): part of, IBA; ISS PMID:17090720
- VPS2.2 (SNF7 family protein): part of, IBA; ISS PMID:17090720
- SNF7.2 (SNF7 family protein): part of, IBA; ISS PMID:17090720
- VPS24.2 (SNF7 family protein): part of, IBA; ISS PMID:17090720
- SNF7.1 (SNF7 family protein): part of, IBA; ISS PMID:17090720
- VPS24.1 (SNF7 family protein): part of, IBA; ISS PMID:17090720
- VPS2.3 (vacuolar protein sorting-associated protein 2.3): part of, IBA; ISS PMID:17090720
- VPS20.2 (vacuolar protein sorting-associated protein 20.2): part of, IBA; ISS PMID:17090720

Genes annotated directly: part of, IBA (4):
- VPS46.1 (vacuolar protein sorting 46.1)
- VPS46.2 (SNF7 family protein)
- VPS60.1 (SNF7 family protein)
- VPS60.2 (SNF7 family protein)
